ALG5 (Homo sapiens): relations recorded in curated interaction databases

ALG5 interacts with ADCY9 (BioGRID) [PMID 33961781]; ARGLU1 (IntAct) [PMID 30698747]; BCAR1 (BioGRID) [PMID 33001583]; C9orf78 (BioGRID) [PMID 35241646]; CACNG1 (BioGRID) [PMID 33961781]; CACNG4 (BioGRID) [PMID 26186194]; CD1B (BioGRID) [PMID 26186194]; CFTR (IntAct) [PMID 36012204]; DLK2 (IntAct/BioGRID) [PMID 28514442, 33961781]; E2F1 (BIND) [PMID 12629508]; E2F4 (BIND) [PMID 11799066, 12629508]; EDA (IntAct/BioGRID) [PMID 26186194, 28514442, 33961781]; EMP3 (BioGRID) [PMID 33961781]; FLT4 (IntAct/BioGRID) [PMID 35384245]; HFE (BioGRID) [PMID 33961781]; IL13RA2 (IntAct/BioGRID) [PMID 28514442, 33961781]; ITFG1 (BioGRID) [PMID 25437307]; LAMP1 (BioGRID) [PMID 34079125]; LDLRAD1 (BioGRID) [PMID 33961781]; LMBR1L (BioGRID) [PMID 31073040]; LMNA (BioGRID) [PMID 32344865]; LRRC25 (BioGRID) [PMID 33961781]; LSMEM2 (BioGRID) [PMID 33961781]; NR2C2 (BioGRID) [PMID 30463901]; P2RY6 (IntAct/BioGRID) [PMID 30833792].
ALG5 interacts with PCDHGB1 (IntAct/BioGRID) [PMID 28514442, 33961781]; PKD2 (IntAct/BioGRID) [PMID 26186194, 28514442, 33961781]; PLD3 (BioGRID) [PMID 35007762]; PLEKHA4 (BioGRID) [PMID 31091453]; POMK (BioGRID) [PMID 26186194]; PSEN2 (BioGRID) [PMID 33961781]; PVR (IntAct/BioGRID) [PMID 28514442, 33961781]; RB1 (BIND) [PMID 12629508]; RBL1 (BIND) [PMID 12629508]; RBL2 (BIND) [PMID 12629508]; RHOA (BioGRID) [PMID 31871319]; RNF4 (BioGRID) [PMID 29180619]; RPS6KA1 (BioGRID) [PMID 31678930]; RPS6KA2 (BioGRID) [PMID 31678930]; SLC1A5 (IntAct/BioGRID) [PMID 28514442, 33961781]; SPINT2 (BioGRID) [PMID 26186194]; SYVN1 (BioGRID) [PMID 31056421]; TAF1 (BIND) [PMID 12808131]; TIPARP (BioGRID) [PMID 35439318]; TMEM59 (BioGRID) [PMID 33961781]; TMEM63A (IntAct/BioGRID) [PMID 28514442, 33961781]; TMEM9 (BioGRID) [PMID 33961781]; TMPRSS11B (BioGRID) [PMID 34709727]; TMPRSS4 (BioGRID) [PMID 34709727]; TNFSF8 (BioGRID) [PMID 33961781].
ALG5 interacts with TRIM28 (BioGRID) [PMID 29955894]; TRIM67 (BioGRID) [PMID 36215168]; TSPAN15 (BioGRID) [PMID 33961781].